Harmol CTD 00000034
Homo sapiens, Enrichr library DSigDB

Set type: genes related to a drug: targets, kinase assay hits, perturbation signatures and literature links
Resource: http://tanlab.ucdenver.edu/DSigDB/DSigDBv1.0/

Genes (18):
- AHR (aryl hydrocarbon receptor)
- CYP1A1 (cytochrome P450 family 1 subfamily A member 1)
- CYP1A2 (cytochrome P450 family 1 subfamily A member 2)
- CYP2D6 (cytochrome P450 family 2 subfamily D member 6 (gene/pseudogene))
- CYP3A4 (cytochrome P450 family 3 subfamily A member 4)
- EHMT2 (euchromatic histone lysine methyltransferase 2)
- EPAS1 (endothelial PAS domain protein 1)
- HIF1A (hypoxia inducible factor 1 subunit alpha)
- HSD17B10 (hydroxysteroid 17-beta dehydrogenase 10)
- NCF1 (neutrophil cytosolic factor 1)
- NCOA1 (nuclear receptor coactivator 1)
- NCOA3 (nuclear receptor coactivator 3)
- RACGAP1 (Rac GTPase activating protein 1)
- RAD54L (RAD54 like)
- SLC5A7 (solute carrier family 5 member 7)
- SULT1A1 (sulfotransferase family 1A member 1)
- SULT1A3 (sulfotransferase family 1A member 3)
- TDP1 (tyrosyl-DNA phosphodiesterase 1)
